Organism: Homo sapiens
Source: miEAA, NPInter mature

microRNAs (9):
hsa-miR-100-5p, hsa-miR-185-3p, hsa-miR-218-1-3p, hsa-miR-296-3p, hsa-miR-335-3p, hsa-miR-377-3p, hsa-miR-493-3p, hsa-miR-532-3p, hsa-miR-6884-5p

microRNA set: APEX1
